DG(15:0/0:0/20:3n9)
Homo sapiens, Harmonizome dataset HMDB Metabolites of Enzymes

Link: http://www.hmdb.ca/metabolites/HMDB55992
Set type: metabolite
Association: protein-metabolite associations by manual literature curation
Measurement: association by literature curation

Genes (108):
AGK, AKAP13, ARAF, ARHGAP29, ARHGAP45, ARHGEF2, ARHGEF28, AWAT1, AWAT2, BRAF, CDC42BPA, CDC42BPB, CDC42BPG, CDIPT, CDS1, CDS2, CEL, CHPT1, CIT, DAGLA, DAGLB, DEF8, DGAT1, DGAT2, DGAT2L6,
DGKA, DGKB, DGKD, DGKE, DGKG, DGKH, DGKI, DGKK, DGKQ, GAL3ST1, GMIP, KSR1, KSR2, LIPC, LIPE, LIPF, LIPG, LPL, MOGAT1, MOGAT2, MOGAT3, MYO9B, PCYT1A, PGS1, PITPNM1,
PLCB1, PLCB2, PLCB3, PLCB4, PLCD1, PLCD3, PLCD4, PLCE1, PLCG1, PLCG2, PLCH1, PLCH2, PLCZ1, PLEKHM1, PLEKHM3, PLPP1, PLPP2, PLPP3, PNLIP, PNLIPRP1, PNLIPRP2, PNLIPRP3, PNPLA2, PNPLA3, PNPLA4,
PRKCA, PRKCB, PRKCD, PRKCE, PRKCG, PRKCH, PRKCI, PRKCQ, PRKCZ, PRKD1, PRKD2, PRKD3, RAF1, RAPGEF2, RASGRP1, RASGRP2, RASGRP4, RASSF1, ROCK1, ROCK2, SGMS1, SGMS2, SLC27A1, STAC3, TNS2,
TRPC3, TRPC6, TRPC7, UNC13A, UNC13B, UNC13C, VAV2, VAV3
